# Lung Carcinoma

Organism: Homo sapiens
Source: Enrichr library GeDiPNet 2023
Set type: genes associated with a disease
Resource: http://gedipnet.bicnirrh.res.in/

Genes (403):
TTBK2, PHGDH, CRTAC1, RBMS3, HLA-A, LINC01829, KEAP1, DDR1, CYP2E1, XKR6, CSNK2A3, MT3, TNXB, CERT1, CDKN2A, CENPP, PC, DCLK3, SOX2, ERCC6, LINC-PINT, NALF1, MAP3K20, BMP2K, CDKN2B-AS1,
MPZL3, MMP11, CMKLR1, WNK1, FOXM1, ACTA2, PYCARD, IL12A-AS1, PKD2L1, CKB, EP300, HLA-DQA1, MYCL, SEMA6D, DUSP3, CD74, RIT1, PHLDA2, LRRC59, STK31, H2AC6, ERBB2, PLBD1, ERCC1, XPC,
RP1, DBH, TP53BP1, RPS18P9, STAMBPL1, ERGIC3, HIF1A, BRCA2, MDM2, HLA-B, ACVR1B, PTHLH, CCND2, TMEM132C, MMP9, SEPTIN14P21, TRIM24, MYO18B, ZNF623, TERT, ANKK1, CDH13, DNAH11, PIEZO2, AKR1C1,
ASCL1, ELAVL2, STX17-DT, AKT1, EPHA2, HCP5, ADGRV1, BAZ1A, MCCD1P1, MAP2K2, ERCC2, DEUP1, RUNX1T1, E2F8, SOD2, MORN5, AREG, SLC44A4, CHRNB4, ESM1, MIR145, BAP1, HLA-DOB, RET, FYN,
OSMR, DDR2, CAMK2D, ANKRD7, MYC, RAD52, RECK, PRR13, NPAS3, IL33, AKT2, FGFR1, PAK6, ADAR, ZDBF2, MAST4, AK5, ATR, TERC, BTN2A1, E2F2, KDM1A, FASLG, EGFR, DCBLD1,
EML4, ZSCAN31, ADAMTS1, FGF9, CSK, TP53, ABCB1, RRAD, REXO4, SCGN, KDR, EPHB3, BRAF, FHIT, IRF1, RAF1, FGFR3, NOTCH3, KIT, KIF21A, SLC22A10, LINC00511, DAB1, TMEM237, SDR9C7,
MIR30C1, VARS2, MIR29A, CEP170, PRAME, NTRK2, MUC22, BTN3A3, COL7A1, PLIN3, NRG1, AVEN, LYRM9, SLIT2, SYP, RAD21, PLK1, BIRC5, MIR126, SECISBP2L, GRIK2, XXYLT1, SMARCA4, MIR346, TP53TG1,
TP63, ERBB4, MMP1, SLC34A2, DNAJB4, HES1, SHMT2, MAP3K15, GSTM2, APOM, NQO1, RRM1, ID2, NFE2L2, NOTCH1, IL6R, GALK2, CD9, ZNF462, HLA-DMB, ROCK1, CDYL, EPHA3, CYP21A2, CLPTM1L,
CSF1R, GULOP, CHGA, KIF5B, SAXO1, POMK, RASSF8, MTX1, CARMIL1, BTN3A1, MORF4L1, GRIK3, BMP6, BPTF, STK11, HRAS, KRT8, HNF1B, ENO1, EPHA5, ZSCAN16-AS1, E2F7, E2F5, B2M, FCGBP,
APC, CXCL8, BCLAF1, AHR, GSTP1, ABCC4, KATNA1, MKLN1, KCNH1, CHFR, CYLD, GIPC2, LAMC2, NF1, MALRD1, OXTR, STAT3, E2F3, MXRA5, STK33, MAP2K1, DAPK1, TUBA1C, FOXP4-AS1, LINC00240,
PGAM1, ALK, CA9, GBA1LP, SYNGR2, RALY, SH2B3, NRAS, MTMR3, ADAMTS7, MACIR, WNK3, PLSCR4, SATB2, INSM1, TTN, FOXO3, LRFN2, PPP1R18, PTEN, DMPK, FBXW7, COL22A1, TAF1L, TRIM26,
PRDX1, PPIA, TGFA, RB1, MS4A1, ADAD2, TCERG1L, KHSRP, AVP, NEK10, RTCA-AS1, MSH5-SAPCD1, LINC01828, RICTOR, GPX6, E2F6, NKX2-1, DCUN1D4, NEK2, MIR638, POLR1H, HLA-DQA2, PPP2R1B, HYKK, NUMBL,
MAP4K3, PPP6C, RHEB, EPHA7, HLA-DRB9, AURKC, TMA16, ROS1, MSH5, ACVR1C, RIMS2, THRB, RASSF1, TENM4, DCLK1, CROT, TMEM132D, PXN, EIF4E2, MYLK4, SLC67A1, ITGB1, PIK3CA, LINC00533, KRAS,
TAOK3, TSBP1-AS1, CST6, CNTNAP2, LCORL, ENO2, LRRC8D, CSF3, BTBD9, DIP2C, ZNF322, MTOR, SDC4, E2F1, USHBP1, NCOA3, TMEM135, SELENOS, ZSCAN12, PRKDC, CREBBP, CARD18, MPZL2, MIR205, ITGB4,
GRM8, RBM7, PSAT1, TRMT11, NNAT, PTCSC2, NTRK3, KMT2A, GIPR, CHEK2, PTPN11, CYP2A6, BABAM1, IL10, COL4A2, PRKN, VTI1A, CCNH, GCLC, LINC01347, ATF3, LMCD1-AS1, FGFR2, FRY, EGFR-AS1,
CAT, SLC17A4, FER, VEGFA, AXL, CHRNA3, ADCY1, LGALS1, MED12, CORO1C, PDS5B, LINC02831, NEB, RAD51B, NDRG1, IGF1R, TP73, PGBD1, MET, UCHL1, ADAMTSL1, MAP2K4, ATXN2, ETAA1, MIR1246,
CASP8, GUCY2F, CHRNA5
